# p120 catenin family

Organism: Homo sapiens
Source: HGNC gene groups

References: PMID:28603076.

Members (4):
ARVCF, CTNND1, CTNND2, PKP4

Identifier: HGNC group 1539
Parent terms: subgroup of Delta catenins
